ZBED1 (zinc finger BED-type containing 1)
Homo sapiens, ChEA3 tissue library, all tissues

Content: genes co-expressed with the factor in samples of this tissue

Co-expressed genes (300):
AC007389.1, RP11-382B18.5, NEURL4, POLDIP2, BOP1, SMIM2, RP11-343C2.9, ABHD17AP1, MTHFD1L, TUBGCP3, OR2C3, RIOX1, RCC1L, PRMT2IP, RP11-123K3.4, ABCD1, YTHDF3, NCAPH2, ACY3, PPP1R9B, WDR81, AC131097.4, GPT, AC027682.1, RETSAT,
SH3BP1, CAPN3, FOXA3, BCL7B, IRF5, RAPGEF1, PINK1, PREB, ZNRF2P2, AC018755.16, JADE2, MGAT1, ZNF768, PLGRKT, ARL6IP4, MKNK2, ATP6V1E2, SYNM, CNN2P9, CXXC1, P4HB, RAB35, ZNF710, RTCB, ERO1A,
MYO9B, AC243587.1, HMGN2P5, ESRRA, LGALS9, SLC41A3, RP11-508N22.9, TNFRSF14, AP1B1, MOGS, ZNF672, PLEKHM2, WDTC1, MAN2B1, GAK, ZNF316, PSMD3, VPS51, PCBP1, NUCB1, FOXN3, ASIC4, PNRC1, CCDC22, DDX54,
GNAI2, TPCN1, LRRC14, PLD2, PFKL, TFEB, SASH3, AMPD2, GNGT2, GALNT2, ZNF707, RP11-885B4.2, LZTS2, MAP3K3, CSPG4P13, KLF13, CTD-2547E10.6, SEPTIN9, C6orf47, MAGEA12, PHRF1, MAP3K11, UPF1, RP11-2C24.5, ISL1,
TRAPPC14, PLEKHO2, TOM1, ARAP1, RBCK1, CEBPB, CTDNEP1, TNIP1, TMEM127, PGAM2, GDF2, RP11-343C2.11, CSK, RELT, OGDH, RP11-106M3.2, SDF4, EXOC7, AK1, STAT6, CLCN7, TYK2, USP19, KIAA0040, TAFAZZIN,
OGFR, NFKBIE, GLYR1, LAP3, DGCR2, TAOK2, STAC3, VPS11, CTSZ, ACADVL, RALY, MAPKAPK2, FCGRT, KRT18P26, DES, ANXA6, DCAF15, CTDSP1, KIF1C, LAMP1, GPN2, UBTF, SLX1B, SLC25A6, TBC1D14,
AL365273.1, TMEM259, SUN2, ISY1-RAB43, NOP53, USF2, EHBP1L1, ANXA11, CLUH, LA16C-306E5.2, ARHGEF10L, BMF, ZSWIM8, KRT18P23, NOP9, RP11-5A19.5, TAP1, CHPF2, MLEC, GABRA5, ZNF512B, AP5B1, PACSIN2, CCAR2, PLEKHO1,
VPS18, KCNQ1, LY6K, PGAP3, SLC38A10, TMEM248, PFN1P6, SLC15A3, KIAA2013, MTO1, NFKB2, SZRD1, ANAPC2, EEF1D, MID1IP1, SPTLC1P1, SPSB1, HDAC5, REXO1, FAM53B, SBNO2, RP11-23J9.7, RAB20, GAA, FAM78A,
GRAMD1A, PCBP2, FIZ1, GRN, DNM2, ZBTB45P1, VASP, BCL3, RIN3, CDK3, PBX2, CBS, HCG27, SMG5, PPP1R2, SRC, NLRX1, MYO1G, SCARF1, TBC1D2B, RAB1B, RP11-309L24.4, FURIN, MAZ, FLII,
AC093724.2, INPPL1, GUCD1, THEM6, VASH1, AC090958.5, SH3TC1, RP11-187C18.4, SPNS1, NAPRT, TMBIM1, HPS6, CYTH1, RXRA, ZNF865, ST6GALNAC6, E2F4, CICP14, ZNF205, SBF1, PPP2R2D, TAPBPL, HTT, KEAP1, SELENON,
ETS2, CHMP4B, TWF2, BAX, PLXND1, LAPTM5, PNPLA6, ENPP7P4, PDXDC1, FAM234A, ILRUN, CARM1, RNF167, CCDC71, PIM3, HLA-A, PPP6R1, ATXN7L3, NFE2L1, ATP13A1, CYBA, RPS6KA1, AMDHD2, DDX28, AKT1,
TRABD, PARP10, OPLAH, NRROS, ARHGEF2, SART1, CH507-9B2.1, SYK, PSAP, GFER, SIPA1, CMTR1, FHL1, ASMTL, VCP, BET1L, MYO1E, SNRNP70, RAB5C, DNASE1L1, PPP6R2, EML3, TNFRSF1A, RPTOR, FBP2
